Set: LINC02395
Species: Homo sapiens
Database: Enrichr library lncHUB lncRNA Co-Expression
Set type: genes whose expression correlates most with the named gene across public RNA-seq samples
Resource: https://amp.pharm.mssm.edu/lnchub/

Genes (100):
- A1CF (APOBEC1 complementation factor)
- ABCC6 (ATP binding cassette subfamily C member 6)
- ACADM (acyl-CoA dehydrogenase medium chain)
- ACADS (acyl-CoA dehydrogenase short chain)
- ACADSB (acyl-CoA dehydrogenase short/branched chain)
- ACAT1 (acetyl-CoA acetyltransferase 1)
- ACOT1 (acyl-CoA thioesterase 1)
- ACOT4 (acyl-CoA thioesterase 4)
- ACOX2 (acyl-CoA oxidase 2)
- ACSL1 (acyl-CoA synthetase long chain family member 1)
- ACSS3 (acyl-CoA synthetase short chain family member 3)
- ALAD (aminolevulinate dehydratase)
- AOX1 (aldehyde oxidase 1)
- ASB8 (ankyrin repeat and SOCS box containing 8)
- ATG4A (autophagy related 4A cysteine peptidase)
- BHMT2 (betaine--homocysteine S-methyltransferase 2)
- BLTP3B (bridge-like lipid transfer protein family member 3B)
- BTD (biotinidase)
- CAT (catalase)
- CLYBL (citramalyl-CoA lyase)
- CPPED1 (calcineurin like phosphoesterase domain containing 1)
- CPT2 (carnitine palmitoyltransferase 2)
- CRADD (CARD and death domain containing adaptor protein)
- CSNK1A1L (casein kinase 1 alpha 1 like)
- CTAGE1 (cutaneous T cell lymphoma-associated antigen 1)
- CYB5A (cytochrome b5 type A)
- DECR1 (2,4-dienoyl-CoA reductase 1)
- DMGDH (dimethylglycine dehydrogenase)
- DPYS (dihydropyrimidinase)
- ECI2 (enoyl-CoA delta isomerase 2)
- EHHADH (enoyl-CoA hydratase and 3-hydroxyacyl CoA dehydrogenase)
- ETFA (electron transfer flavoprotein subunit alpha)
- ETFDH (electron transfer flavoprotein dehydrogenase)
- FAH (fumarylacetoacetate hydrolase)
- FAM114A2 (family with sequence similarity 114 member A2)
- FAM47E-STBD1 (FAM47E-STBD1 readthrough)
- FBXO8 (F-box protein 8)
- FMO4 (flavin containing dimethylaniline monoxygenase 4)
- GALK2 (galactokinase 2)
- GFM2 (GTP dependent ribosome recycling factor mitochondrial GFM2)
- GHITM (growth hormone inducible transmembrane protein)
- GK3 (glycerol kinase 3)
- GLUD2 (glutamate dehydrogenase 2)
- GMCL2 (germ cell-less 2, spermatogenesis associated)
- HADHB (hydroxyacyl-CoA dehydrogenase trifunctional multienzyme complex subunit beta)
- HIBADH (3-hydroxyisobutyrate dehydrogenase)
- HNRNPCL1 (heterogeneous nuclear ribonucleoprotein C like 1)
- HNRNPCL2 (heterogeneous nuclear ribonucleoprotein C like 2)
- HSDL2 (hydroxysteroid dehydrogenase like 2)
- HSPA9 (heat shock protein family A (Hsp70) member 9)
- HYAL1 (hyaluronidase 1)
- IQGAP2 (IQ motif containing GTPase activating protein 2)
- LACTB (lactamase beta)
- LARP4 (La ribonucleoprotein 4)
- LDHD (lactate dehydrogenase D)
- LYSMD3 (LysM domain containing 3)
- MCEE (methylmalonyl-CoA epimerase)
- METTL14 (methyltransferase 14, N6-adenosine-methyltransferase non-catalytic subunit)
- MIP (major intrinsic protein of lens fiber)
- MMAA (metabolism of cobalamin associated A)
- MMUT (methylmalonyl-CoA mutase)
- MSH3 (mutS homolog 3)
- MTARC2 (mitochondrial amidoxime reducing component 2)
- NDUFAF1 (NADH:ubiquinone oxidoreductase complex assembly factor 1)
- NNT (nicotinamide nucleotide transhydrogenase)
- NOP9 (NOP9 nucleolar protein)
- NR1H4 (nuclear receptor subfamily 1 group H member 4)
- NUDT12 (nudix hydrolase 12)
- NUDT7 (nudix hydrolase 7)
- OSBP (oxysterol binding protein)
- PAH (phenylalanine hydroxylase)
- PANK1 (pantothenate kinase 1)
- PBLD (phenazine biosynthesis like protein domain containing)
- PCK2 (phosphoenolpyruvate carboxykinase 2, mitochondrial)
- PECR (peroxisomal trans-2-enoyl-CoA reductase)
- PHYH (phytanoyl-CoA 2-hydroxylase)
- PNPO (pyridoxamine 5'-phosphate oxidase)
- PRPS1L1 (phosphoribosyl pyrophosphate synthetase 1 like 1)
- RETSAT (retinol saturase)
- RGN (regucalcin)
- RNF14 (ring finger protein 14)
- RPEL1 (ribulose-5-phosphate-3-epimerase like 1)
- SAR1B (secretion associated Ras related GTPase 1B)
- SATL1 (spermidine/spermine N1-acetyl transferase like 1)
- SCP2 (sterol carrier protein 2)
- SEPSECS (Sep (O-phosphoserine) tRNA:Sec (selenocysteine) tRNA synthase)
- SLC25A20 (solute carrier family 25 member 20)
- SLC25A30 (solute carrier family 25 member 30)
- SLC27A2 (solute carrier family 27 member 2)
- SLC35D1 (solute carrier family 35 member D1)
- SLC9B1 (solute carrier family 9 member B1)
- STBD1 (starch binding domain 1)
- SUCLG2 (succinate-CoA ligase GDP-forming subunit beta)
- TEX56P (testis expressed 56, pseudogene)
- TMBIM6 (transmembrane BAX inhibitor motif containing 6)
- TMED5 (transmembrane p24 trafficking protein 5)
- TMEM135 (transmembrane protein 135)
- TMEM192 (transmembrane protein 192)
- UBE2L5 (ubiquitin conjugating enzyme E2 L5)
- VPS26C (VPS26 endosomal protein sorting factor C)
